GO term: establishment of localization in cell
Species: Sus scrofa
Database: Gene Ontology annotations
Description: Any process, occurring in a cell, that localizes a substance or cellular component. This may occur via movement, tethering or selective degradation.
Identifier: GO:0051649
Synonyms: establishment of localisation in cell
Parent terms: is a establishment of localization; part of cellular localization
Child terms with annotated genes: serotonin secretion by mast cell (1); histamine secretion by mast cell (1); serotonin secretion by platelet (2); platelet degranulation (5); neurotransmitter secretion (45); synaptic vesicle exocytosis (37); iron import into cell (3); insulin secretion involved in cellular response to glucose stimulus (5); synaptic vesicle recycling (33); leukocyte degranulation (17); intracellular transport (875); protein insertion into mitochondrial membrane (9); establishment of spindle localization (36); establishment of vesicle localization (59); establishment of centrosome localization (3); establishment of Golgi localization (4); substrate localization to autophagosome (6); synaptic vesicle lumen acidification (12); neurotransmitter loading into synaptic vesicle (7); neurotransmitter reuptake (10); synaptic vesicle cycle (95); microtubule plus-end directed mitotic chromosome migration (1); postsynaptic neurotransmitter receptor cycle (3); presynaptic endocytosis (28); postsynaptic endocytosis (5)
Aspect: biological process
Further genes annotated only to more specific terms: 1036
Evidence codes: IBA biological aspect of ancestor; IEA electronic annotation

Genes annotated directly (1):
- ZWINT (ZW10 interacting kinetochore protein): involved in, IBA; IEA

Genes annotated directly: involved in, IEA (6):
- BIN1 (bridging integrator 1)
- CRACR2A (calcium release activated channel regulator 2A)
- RAB44 (RAB44, member RAS oncogene family)
- SLC18A1 (solute carrier family 18 member A1)
- SLC18A2 (solute carrier family 18 member A2)
- STXBP1 (syntaxin binding protein 1)
